GO term: threonine-tRNA ligase activity
Species: Rattus norvegicus
Database: Gene Ontology annotations
Description: Catalysis of the reaction: ATP + L-threonine + tRNA(Thr) = AMP + diphosphate + L-threonyl-tRNA(Thr).
Identifier: GO:0004829
Synonyms: threonyl-tRNA synthetase activity
Parent terms: is a aminoacyl-tRNA ligase activity
Aspect: molecular function
Evidence codes: IBA biological aspect of ancestor; IEA electronic annotation; ISO sequence orthology; ISS sequence or structural similarity

Genes annotated directly (3):
- Tars1 (threonyl-tRNA synthetase 1): enables, IEA; ISS; IBA; ISO
- Tars3 (threonyl-tRNA synthetase 3): enables, IEA; IBA; ISO
- Tars2 (threonyl-tRNA synthetase 2, mitochondrial): enables, IEA; ISS; IBA; ISO
